# FOXB1 (forkhead box B1)

Organism: Homo sapiens
Source: ChEA3, GTEx co-expression library
Content: the 300 genes whose expression follows the factor's most closely across GTEx samples

Co-expressed genes (300):
SLC6A11, RPE65, LINC01532, RND2, PIRT, OTX2-AS1, LINC00410, LUZP2, TMEM255A, KLHL1, PHYHIPL, DNER, TUBB3, DBX2, KIF6, SCOC, KNCN, PAQR6, NPSR1, PLEKHB1, PSMD10, SLC17A6, CALB2, LINC01166, B3GAT2,
MTURN, SAP18, SNCG, ADCY8, INSM2, LINC03122, ELAVL2, TP53INP2, CCDC160, PEA15, ZBTB8B, NAP1L5, C22orf46P, TUBA1A, BCAS1, TCEAL7, GET1, SPX, FEZ1, FGF1, C18orf32, GALNTL6, NIPA1, TRIM41, PKP4,
MOBP, PAAF1, LINC00237, PLPP4, DNAJC6, C12orf76, LRRC55, ENKUR, INA, RNF141, TBCB, S100B, ACHE, SCD5, NORAD, GFAP, GLRA1, SHISA6, CLDND1, PMP2, GDF1, VWC2L, SYNGR3, PNMA6F, ENOPH1,
HMX1, SHTN1, AHCYL1, QDPR, MARCKSL1, OLIG1, HIPK2, STK32A, UCHL1, DYNLL2, TSC22D4, CLIP2, FAM219A, FAM181B, PODXL2, TSR2, MBP, LIX1, HACD3, GABARAPL2, LINC02136, SH3GL3, CNTNAP4, MAP4, ERMN,
FAM169A, ZCRB1, CDK2AP1, LGALS13, SLC18A2, ANKRD40, NAP1L4, SLC5A11, ITPKB, ZCCHC17, LHPP, SERINC1, LHFPL3, DTNA, SLCO1A2, INPP5F, TNR, TCFL5, CASC2, TMEM229A, SRP9, STARD3NL, HAPLN2, KLHL32, NTSR2,
SLC6A3, MRFAP1, SPAG16, NKX6-2, RFTN2, SMIM10L2B, SEPTIN8, ROM1, LINC01877, AIRE, TMEFF1, CXXC4, TRPM3, LLGL1, BAALC, LINC01630, RAP1GDS1, LYPD1, OLIG2, RAB3C, KIF21A, CALY, RUFY3, ASB3, YWHAE,
GMFB, NICOL1, SLAIN1, SEPTIN4, PAIP2B, NACAD, STMN1, C10orf90, ECE2, NKX2-2, HSBP1, VMA21, DYNC1LI2, EPB41L3, HAP1, OBI1-AS1, ADARB2, ACBD5, SPOCK3, ADCYAP1R1, TMIE, NIFK-AS1, POU3F2, FAHD2CP, HMGCLL1,
DNAJB2, PCDH9, SEC61A2, C1orf122, KIF3A, ARHGEF26-AS1, CNTN2, VAMP1, SLC15A5, PITHD1, CCDC88A, HDDC2, HDHD2, PSME3IP1, BEX4, MTSS2, PPP2CB, TUBB2B, ADCYAP1, PACS2, PIP4K2A, FBXO2, MOG, SVIP, SMIM29,
ANLN, LINC02226, MAP7, TMEM144, NKAIN2, DCAKD, PAFAH1B2, SNORC, C1QL1, FSD1L, TMEM151A, GAREM2, IFI27L2, SYNJ2, RAB11FIP4, LHX5, IGIP, DSCAM, GOLGA7, NGB, SARAF, ZNF664, SLC10A4, MIR9-1HG, MVB12B,
PLP1, CAMK2N2, MAP1LC3A, NKAIN4, ASRGL1, REL-DT, APLP1, LINC01574, SMOX, TERF2IP, AGPAT4, ACOT7, DBNDD2, MDGA2, PSRC1, SOX8, CCP110, ZDHHC22, VAT1L, LINC02368, STMN4, TUB, BDNF-AS, DPYSL5, QKI,
TMEM278, DENND5A, RNF220, CNTN1, RASSF2, PTPN11, MAG, SNU13, FBLL1, MAP9, LINC01445, GDF11, CADPS, MRO, CARNS1, SEC62, LMCD1-AS1, KCNE5, ANKIB1, CNDP1, ACTR6, NIPAL3, NPAS3, LIMK1, DIRAS3,
EML2, DOHH, MYH15, CALCR, PABPC1L2B, SCRG1, SOX2, ARHGAP22, EVI5L, PAQR8, TMEFF2, CADM4, INSYN1, SNX10, CNP, TCEAL6, RTP5, UBL3, P2RY12, CHADL, ARL6IP1, ADORA1, KCNIP1, SOX3, WDR49
